# protein tyrosine phosphatase activity

Organism: Homo sapiens
Source: miEAA, miRPathDB GO Molecular function mature

microRNAs (7):
- hsa-miR-106b-3p
- hsa-miR-200c-3p
- hsa-miR-218-5p
- hsa-miR-3201
- hsa-miR-376a-5p
- hsa-miR-429
- hsa-miR-4791
